Gene list: POU5F1 18555785 ChIP-Seq MESCs Mouse
Species: Mus musculus
Database: Enrichr library ChEA 2022
Study: PMID:18555785
Set type: target genes near binding peaks of a transcription factor in ChIP experiments
Resource: https://maayanlab.cloud/chea3/

Genes (403):
Aaas, Abcg1, Acad11, Acot8, Actn2, Actr2, Actr3, Adnp, Aldh7a1, Alg5, Alkbh3, Alkbh5, Ammecr1l, Anapc7, Ankrd26, Anxa11, Ap1g1, Aptx, Arhgap12, Arhgdia, Arid1a, Arih1, Arl6ip6, Armc6, Asf1a,
Aspscr1, Atad2, Atf7ip, Atp1a1, Atpaf2, Rad54l, Atxn2l, Aurka, B3galt4, B4galt3, Banf1, Banp, Bard1, Baz1b, Bckdha, Bcs1l, Blcap, Bola2, Brca1, Cacng2, Calm1, Camta1, Casz1, Ccnc, Ccnt2,
Cct6a, Cd109, Cd164, Cdc42bpb, Cdca5, Cdx1, Celsr3, Cep78, Cetn3, Chchd2, Chd9, Chmp7, Cited2, Clasp1, Clstn2, Cltc, Cnot10, Cnot8, Cog2, Commd2, Commd5, Copb1, Cope, Cops4, Cops7b,
Coq3, Coro1b, Cpt1c, Creb3, Crls1, Cstf2t, Ctnnb1, Cul3, Cxxc4, Cyfip1, Dcp1a, Ddit3, Ddx54, Ddx55, Cr2, Dhrs7, Dhx38, Dhx40, Dll4, Dnajc11, Dnajc15, Dner, Dnmt1, Dpy19l4, Dpysl2,
Dtd1, Dtl, Dync1i2, Ebi3, Eef1b2, Ehd3, Eif2b1, Eif4a2, Eif5, Ell, Ephb4, Ercc2, Esrra, Etnk2, Etv1, Exoc2, Exosc5, Exosc8, Fa2h, Fau, Fbxl19, Fbxo15, Fbxo22, Fbxo36, Fbxo8,
Fchsd2, Fgf4, Fmnl3, Foxh1, Fubp3, Fxr2, Fzd10, Fzd8, Gabarapl2, Gabpa, Gadd45g, Gcc1, Gclm, Gcnt2, Gga3, Gpc2, Gpx1, Gss, Gstcd, Hagh, Hars2, Hdac2, Hdac3, Hdac9, Hhip,
Hormad2, Hs3st2, Hsd17b11, Hsf4, Hsp90aa1, Icam1, Id2, Idua, Ighmbp2, Rif1, Ints10, Ints12, Ints5, Ipo13, Ipo7, Isg20l2, Itgb3bp, Itpr3, Jag2, Jrk, Junb, Kbtbd4, Kcnb1, Kcnt2, Khsrp,
Kif5a, Kin, Klhl5, Kpnb1, Kras, Ldlr, Limk1, Lipe, Liph, Lmbrd1, Lmnb1, Lonp1, Lrp6, Lrrtm3, Lsm10, Lsm14a, Ly86, Lzic, Bap1, Man1b1, Map2k5, Map2k7, Map3k11, Mapk1, Mapk9,
Mapkbp1, Matr3, Megf9, Metrnl, Mettl5, Mfsd11, Mkrn1, Mkrn3, Mllt6, Moap1, Morc3, Mphosph6, Mrpl13, Mrpl21, Mrpl3, Mrpl45, Mrpl49, Mrps18b, Mrps21, Mrps27, Mrps31, Msh2, Mtbp, Mtf2, Mtss1,
Mtx2, Mxd4, Mycbp, Mycn, Nanog, Napg, Nbr1, Ndufa7, Ndufaf1, Ndufb3, Ndufs1, Neurog1, Nfat5, Nid2, Nkiras2, Notch1, Nrarp, Nsd1, Nsl1, Nudt9, Nup133, Nvl, Otud7b, Paics, Pdcd2,
Pde8a, Pex11b, Pex13, Pex3, Phf7, Phf8, Pipox, Pknox1, Plekhg4, Pold1, Poldip3, Polm, Polr2a, Polr2d, Pomp, Pop7, Pphln1, Ppil3, Ppm1a, Ppm1h, Ppp1cb, Ppp1r10, Ppp1r11, Ppp1r7, Ppp2cb,
Prdx2, Prepl, Prkcq, Prkrip1, Prok2, Prpf40a, Psmc2, Psmd9, Ptov1, Pura, Pxk, Pycr2, Rab8a, Rad23b, Rad50, Rad51ap1, Rbm17, Rbm4b, Rbpj, Rcbtb1, Recql5, Rfx1, Riok2, Rpl3, Rpl36,
Rpl5, Rpl8, Rpl9, Rplp2, Rps16, Rps28, Rps6ka1, Rps6kb1, Rras, Sap30bp, Scap, Sec22b, Sec23ip, Sema4b, Sfpq, Sfrp2, Shroom3, Rfc1, Slc1a5, Slc25a1, Slc25a39, Slc30a6, Slc33a2, Slc35f2, Slc39a13,
Slc39a14, Smarcd1, Smcr8, Smg7, Snapc5, Sntb2, Snx5, Spast, Srp9, Ssrp1, St3gal4, Stag3, Stat1, Stk35, Stk38, Stmn2, Stx16, Supt16, Surf6, Syngr1, Tbrg4, Tex2, Tfb2m, Tgfbr3, Timm44,
Timm9, Tle4, Tln1, Tmbim4, Tmco1, Tmem39a, Tnpo3, Top3a, Top3b, Tor1b, Tox4, Tpm3, Tpst2, Trap1, Trib1, Trip12, Trub1, Tsc1, Tsen34, Tsen54, Tsnax, Tssk3, Tssk6, Tubd1, Tut1,
Txnl4b, Ubc, Ube2t, Upp1, Usf1, Vamp1, Vamp4, Vti1a, Wdr36, Wdr4, Wipi1, Wipi2, Xrn1, Yif1a, Ykt6, Ylpm1, Ypel5, Ywhag, Zbtb40, Zbtb44, Zc3h8, Zfp41, Zfp42, Zfp64, Zfpl1,
Zfyve1, Zkscan2, Zmiz2
